GOBP_GAMMA_AMINOBUTYRIC_ACID_TRANSPORT
Mus musculus, MSigDB 2026.2.Mm, GO biological process

gamma-aminobutyric acid transport

Exact source: GO:0015812

Members (32):
Abat, Apba1, Best1, Cacna1a, Cacnb4, Crh, Gabbr1, Grik1, Hrh3, Htr1a, Htr1b, Htr2c, Htr6, Nf1, Nherf1, Ntsr1, P2rx7, Pak1, Pnoc, Slc32a1, Slc36a1, Slc36a2, Slc6a1, Slc6a11, Slc6a12,
Slc6a13, Slc6a6, Slc6a8, Slc7a14, Sv2a, Trh, Trpc4
